Transcription factor: ZGPAT (zinc finger CCCH-type and G-patch domain containing)
Species: Homo sapiens
Database: ChEA3 tissue library, adipose
Content: genes co-expressed with the factor in samples of this tissue

Co-expressed genes (300):
ABHD17A, TRMT61A, MIIP, FASTK, STRN4, ATG4B, ZFTRAF1, FBXW5, POLRMT, MBD3, MCRIP1, RBM42, SLC75A1, ZNF768, PFKL, SCAND1, TMUB1, RFNG, CPTP, GET4, PAXX, UBXN6, CHMP1A, PUF60, NR1H2,
TSSC4, GTPBP6, FAAP100, IKBKG, DVL1, DUS1L, DOHH, PTDSS2, MRPL38, ASPSCR1, DPP7, E4F1, SELENOO, SIRT6, TELO2, SSBP4, CTBP1, PIGQ, UBE2J2, CSNK1G2, ADCK5, KIAA2013, FBXL15, TRMT2A, ARFRP1,
SLC38A10, CCDC106, SSNA1, GPS1, ZNF787, COPE, TSR3, CORO1B, AKT1, CDC34, MRPL41, OGFR, STK11, MRPL28, GIPC1, NELFB, AXIN1, LRP3, NOSIP, LYPLA2, TP53I13, CHLSN, LIME1, INTS11, HMG20B,
IRF2BP1, ZNF524, MIB2, PNKP, LRFN4, COQ8B, CACTIN, GPAA1, RALY, OXLD1, ZFPL1, MAP3K10, TOLLIP, MTG2, TMEM129, CCDC22, B3GAT3, SLC39A3, RHOT2, TBL3, BTBD2, NME3, IMPDH1, TAF6L, YIPF2,
ANTKMT, GLI4, FAM174C, ENTPD6, RABL6, OAZ1, TMEM259, DDA1, NT5C, ADRM1, C1orf159, MZT2B, ABHD16B, MRPL4, UCKL1, TSPO, MRPS34, PEX10, NAGLU, ZBTB17, AURKAIP1, FAM89B, PIN1, SGSM3, PARP10,
TUSC1, LZTR1, ARL2, FPGS, CDK2AP2, MLF2, EGLN2, RNH1, MRPS26, TRABD, CAPN10, SCRIB, TOM1, MAP1LC3A, IDUA, RP4-583P15.15, QTRT1, CD320, ATG4D, SAMD1, LRRC47, IGSF8, NDUFV1, BSG, RAB40C,
CAVIN3, ARRDC1, NFKBIL1, TNIP2, WRAP73, POLR2E, TBCB, BBLN, NDUFA11, DMPK, BAD, PHPT1, TMEM250, SIVA1, KIFC2, PANK4, SCYL1, TSPAN4, JOSD2, NSUN5, GAS2L1, RPUSD1, SGTA, SAC3D1, TMEM175,
MRPL43, PSMB10, PPP1R16A, PIAS4, PHLDA3, RPS19BP1, POLG, SLC33A2, STX10, C8orf82, ACD, NELFA, FBXL6, ZNF358, ARSA, CEP170B, GSDMD, ALKBH7, RHBDD3, MACROD1, DGCR6L, SPSB3, COMMD5, POLR2L, FAM234A,
EHD1, NUDT16L1, BORCS6, C1orf35, CIAO3, NAA38, MRM1, NECAB3, EIF3G, RCC1L, TRMU, ZDHHC8, SPSB2, DGCR2, WFS1, HDAC10, FZR1, POP7, PWWP2B, ZNHIT2, ALDH16A1, C16orf86, CCS, UBALD1, CRAT,
PRKAR1B, MYL5, ZNF579, MPG, FLII, UBAC1, HSPBP1, TRAPPC6A, LZTS2, GFUS, TMEM115, LMF1, ENTR1, MOGS, RGS19, NAPRT, TSC22D4, CENPB, LRRC45, MXD4, KLHL22, PTGES2, SLX9, SDHAF1, TYK2,
SPOUT1, SLC25A11, DECR2, NR2F6, TPRA1, ECI1, MLST8, RBM10, STUB1, SF3A2, AIP, MUS81, GNA11, EEFSEC, CTU1, SLC2A4RG, ARHGDIA, PSMD3, TMEM161A, NDUFS8, U2AF2, NAPA, H2AJ, AJM1, GMEB2,
CLCN7, RPS28, UBTD1, PAOX, PCBP4, BRICD5, RABEP2, LMF2, ELOB, ZNF511, TRIR, TUBB6, GUK1, DAPK3, ZNF598, ABCD1, METTL26, MPST, YIF1A, TRAF2, SMPD4, DDX39A, BCAT2, MICOS13, RANBP3
